Organism: Homo sapiens
Source: Harmonizome dataset DISEASES Text-mining Gene-Disease Association Evidence Scores
Set type: disease
Association: gene-disease associations from automated text-mining of biomedical literature
Measurement: association by text-mining

Genes (11):
- KRT20 (keratin 20)
- DCXR (dicarbonyl and L-xylulose reductase)
- RARS1 (arginyl-tRNA synthetase 1)
- KRT14 (keratin 14)
- KRT8 (keratin 8)
- PPARA (peroxisome proliferator activated receptor alpha)
- KRT7 (keratin 7)
- WT1 (WT1 transcription factor)
- ANXA5 (annexin A5)
- ITGA5 (integrin subunit alpha 5)
- MIB1 (MIB E3 ubiquitin protein ligase 1)

Gene set: transitional papilloma
